Coxsackievirus B5 (strain Peterborough / 1954/UK/85): curated Gene Ontology annotations
Source: UniProt-GOA
Evidence codes: ISS sequence or structural similarity

ribonucleoside triphosphate phosphatase activity (molecular function, GO:0017111)
- Q03053 (Genome polyprotein): enables, ISS

host cell cytoplasm (cellular component, GO:0030430)
- Q03053: located in, ISS

host cell nucleus (cellular component, GO:0042025)
- Q03053: located in, ISS

positive stranded viral RNA replication (biological process, GO:0039690)
- Q03053: involved in, ISS

symbiont-mediated activation of host autophagy (biological process, GO:0039520)
- Q03053: involved in, ISS

symbiont-mediated suppression of host mRNA export from nucleus (biological process, GO:0039522)
- Q03053: involved in, ISS

symbiont-mediated suppression of host translation initiation (biological process, GO:0039606)
- Q03053: involved in, ISS
